Organism: Danio rerio
Source: Gene Ontology annotations
Aspect: molecular function
Evidence codes: IBA biological aspect of ancestor

Genes annotated directly (1):
- adrb3a (adrenoceptor beta 3a): enables, IBA

GO term: beta3-adrenergic receptor activity
Combining with epinephrine or norepinephrine to initiate a change in cell activity via activation of a G protein, with pharmacological characteristics of beta3-adrenergic receptors.
Identifier: GO:0015052
Synonyms: beta3 adrenoceptor
Parent terms: is a beta-adrenergic receptor activity
